Organism: Gallus gallus
Source: Gene Ontology annotations
Aspect: biological process
Evidence codes: IBA biological aspect of ancestor; IEA electronic annotation

Genes annotated directly (1):
- CD4 (CD4 molecule): involved in, IBA

Genes annotated directly: involved in, IEA (7):
- A0A8V0XVY8
- IL15 (interleukin 15)
- IL2RB (interleukin 2 receptor subunit beta)
- JAK1 (Janus kinase 1)
- JAK3 (Janus kinase 3)
- PLCB1 (phospholipase C beta 1)
- STAT3 (signal transducer and activator of transcription 3)

GO term: interleukin-15-mediated signaling pathway
The series of molecular signals initiated by interleukin-15 binding to its receptor on the surface of a target cell, and ending with the regulation of a downstream cellular process, e.g. transcription.
Identifier: GO:0035723
Synonyms: IL-15-mediated signaling pathway; interleukin-15-mediated signalling pathway
Parent terms: is a cytokine-mediated signaling pathway; part of cellular response to interleukin-15
